Transcription factor: LBX1 (ladybird homeobox 1)
Species: Homo sapiens
Database: ChEA3 tissue library, urinary
Content: genes co-expressed with the factor in samples of this tissue

Co-expressed genes (300):
NKX2-5, DLX4, GATA4, GBX1, NKX3-2, CDX2, EN2, SP9, FZD9, DPYSL5, RNF40, CERS1, ZNF689, RAC3, PITX3, CDC25A, BARHL2, NPAS1, GEMIN4, HOXD13, NT5C3B, SLAIN1, NEUROG2, PARP1, CDT1,
BRSK2, DIRAS1, MAZ, ZNF768, LHX2, DHFR, JPH3, UBE2O, DLX2, SMOC1, NKX2-8, SYT3, LINC02693, HAND1, VGLL2, REEP2, SENP3, IGF2BP1, MCM2, MDC1, C1QBP, ENTREP3, NCAPD3, ARHGDIG, GRK6,
SSRP1, DHX30, TCOF1, RFC2, SPINK2, CKB, DEAF1, CHAF1A, SLC35F1, KHSRP, BCOR, SETD1A, INTS14, MPP2, POU4F1, VAX2, PDXP, CDC45, COPS3, RPS2, UTF1, DPF1, CILP2, POLD1, FOXB1,
CRYGD, FARSA, ISL2, TRAP1, USP39, PRMT5, ADAM11, KCNB2, SNAP47, DLX1, DNAAF5, AGBL5, FOXG1, EFTUD2, CCT7, TARS2, MRPL37, SNCB, TEX36, RPA2, EDC3, RFC5, GATA6, POLA2, PPP5C,
MCM7, EXO1, NCAPH, NOC2L, KCNC1, NKRF, HMX1, RP11-251G23.2, MYBBP1A, ESPL1, FBXL19, MTHFD1, NAA10, RADX, EEF2, HIRIP3, UBE2S, MLST8, NME4, PPP4C, NUP133, WNT10B, PRC1, GLO1, MCM6,
FRAT2, PUSL1, MYBL2, RNASEH2A, HTR6, ALX4, RPS2P55, CDC7, EPOP, FEN1, SLIT2, FBL, NABP2, MCM10, ABT1, TAF5, MCM3, CBX2, PRRT4, PELP1, PFAS, ELOVL4, LRFN1, GTF3C1, SNRPB,
BIRC5, RIMS4, RAD54L, PLK1, EPHA8, ARRB2, RRM1, XRCC6, MRPL12, HDHD5, MPI, SCML2, TIGD3, CCDC140, DHX37, MCMBP, PTF1A, AHRR, DCLRE1B, SIX1, DTL, CCT3, TIPIN, PCGF6, PRPF8,
FTLP12, DARS2, RCC1, NUP205, CDK16, PCDH19, CENPV, MAPK8IP2, TRIM9, POLR3H, URAD, HPRT1, TP73, PRR14, HMX3, UBL7, AARS2, CTPS1, FOXRED2, PA2G4, PAX3, CDC6, RADIL, MRPS34, PRPF19,
RPRML, TAF5L, CENPU, RANBP1, TIMELESS, GLA, CSK, YDJC, CFAP119, DNAAF3, PAGR1, TOMM40, MEN1, NOP14, TRIP13, FEV, BLM, TOP3A, GTF3C5, AGK, ELK1, KATNB1, ESS2, TIMM17B, HDDC3,
TBX1, ZNF282, HROB, DMRTA2, NCAPD2, ORC1, NUP188, BYSL, SIMC1, LHX8, ADCK2, LIN9, TUBG1, WASF1, VPS33A, DASS-161H22.6, ZNF473, MED24, TTLL12, SMC1A, MCM4, MIF, KPNB1, RPS4X, PPP1R8,
POP7, ZNF503, C9orf40, KLHDC3, RDM1, RPA1, TICRR, GINS2, SRP68, SNRPA1, EIF4A3, KDM5C, PRCC, KRTAP19-1, TEDC2, PRDM13, MKS1, CSNK1E, CD2BP2, PDX1, CSPG5, JMJD4, GMNN, GNAZ, XRCC3,
NT5C1A, DAXX, ZWINT, HEY1, WRAP73, NVL, C19orf81, HAPLN2, POLE3, GTPBP3, NPTX1, PHGDH, CDC23, NCDN, NME1, POLR3A, CKAP2, PDCD2, SAE1, PAICS, ALKBH5, NOLC1, TCP1, RPS2P5, NPPC
